# phosphatidylinositol dephosphorylation

Organism: Homo sapiens
Source: Harmonizome dataset GO Biological Process Annotations 2025
Set type: biological process
Association: gene-biological process associations from curated gene annotations
Measurement: association by literature curation

The process of removing one or more phosphate groups from a phosphatidylinositol. (Gene Ontology, GO_0046856)

Genes (21):
- MTMR7 (myotubularin related protein 7)
- MTMR6 (myotubularin related protein 6)
- MTMR3 (myotubularin related protein 3)
- MTMR1 (myotubularin related protein 1)
- MTMR4 (myotubularin related protein 4)
- SYNJ1 (synaptojanin 1)
- INPP5F (inositol polyphosphate-5-phosphatase F)
- MTMR2 (myotubularin related protein 2)
- FIG4 (FIG4 phosphoinositide 5-phosphatase)
- PIP4P2 (phosphatidylinositol-4,5-bisphosphate 4-phosphatase 2)
- MTMR9 (myotubularin related protein 9)
- MTMR12 (myotubularin related protein 12)
- MTMR11 (myotubularin related protein 11)
- MTM1 (myotubularin 1)
- PTEN (phosphatase and tensin homolog)
- SACM1L (SAC1 like phosphatidylinositide phosphatase)
- INPP5K (inositol polyphosphate-5-phosphatase K)
- PIP4P1 (phosphatidylinositol-4,5-bisphosphate 4-phosphatase 1)
- INPP5B (inositol polyphosphate-5-phosphatase B)
- INPP5E (inositol polyphosphate-5-phosphatase E)
- MTMR10 (myotubularin related protein 10)

Link: http://amigo.geneontology.org/amigo/term/GO:0046856
